Organism: Xenopus laevis
Source: Gene Ontology annotations
Aspect: molecular function
Evidence codes: IEA electronic annotation

Genes annotated directly (3):
- kcnj9.L (potassium inwardly rectifying channel subfamily J member 9 L homeolog): enables, IEA
- kcnj3.S (potassium inwardly rectifying channel subfamily J member 3 S homeolog): enables, IEA
- kcnj5.S (potassium inwardly rectifying channel subfamily J member 5 S homeolog): enables, IEA

GO term: G-protein activated inward rectifier potassium channel activity
Enables the transmembrane transfer of a potassium ion by an inwardly-rectifying voltage-gated channel, where the inward rectification is due to a voltage-dependent block of the channel pore by a G protein. An inwardly rectifying current-voltage relation is one where at any given driving force the inward flow of K+ ions exceeds the outward flow for the opposite driving force.
Identifier: GO:0015467
Synonyms: G protein activated inward rectifier potassium channel activity; G protein enhanced inward rectifier potassium channel activity; G-protein enhanced inward rectifier potassium channel activity; G-protein-activated inward rectifier potassium channel activity; G-protein-enhanced inward rectifier potassium channel activity
Parent terms: is a inward rectifier potassium channel activity
